GO term: arachidonate epoxygenase activity
Species: Canis lupus familiaris
Database: Gene Ontology annotations
Description: Catalysis of an NADPH- and oxygen-dependent reaction that converts arachidonic acid to a cis-epoxyeicosatrienoic acid.
Identifier: GO:0008392
Synonyms: arachidonic acid epoxygenase activity
Parent terms: is a arachidonate monooxygenase activity
Child terms with annotated genes: arachidonate 14,15-epoxygenase activity (3); arachidonate 11,12-epoxygenase activity (2); arachidonate 8,9-epoxygenase activity (1)
Aspect: molecular function
Evidence codes: IBA biological aspect of ancestor; IEA electronic annotation

Genes annotated directly (3):
- CYP2A13 (cytochrome P450 family 2 subfamily A polypeptide 13): enables, IEA
- CYP2A7 (cytochrome P450, family 2, subfamily A, polypeptide 7): enables, IEA
- CYP2J2 (cytochrome P450 family 2 subfamily J member 2): enables, IEA

Genes annotated directly: enables, IBA; IEA (6):
CYP2B6, CYP2E1, CYP2F1, CYP2S1, LOC476453, LOC484492

Further genes annotated to more specific terms (2):
CYP1A1 CYP1A2
